# TRAPPC6A

Organism: Homo sapiens
Source: Harmonizome dataset Pathway Commons Protein-Protein Interactions
Set type: interacting protein
Association: protein-protein associations from low-throughput or high-throughput protein-protein interaction data
Measurement: association by data aggregation

trafficking protein particle complex 6A. This gene encodes a component of the trafficking protein particle complex, which tethers transport vesicles to the cis-Golgi membrane. Loss of expression of the related gene in mouse affects coat and eye pigmentation, suggesting that the encoded protein may be involved in melanosome biogenesis. Alternatively spliced transcript variants encoding multiple isoforms have been observed for this gene. [provided by RefSeq, Aug 2012] (NCBI Entrez Gene Database, 79090)

Genes (25):
TRAPPC4, FASN, HOXA1, TRAPPC12, EFS, ZNRD2, TRAPPC1, TRAPPC9, TRAPPC6B, CAD, TRAPPC2L, HNF4A, TRAPPC8, TRAPPC3L, RAB3IP, TRAPPC10, TRAPPC2, FSBP, TRAPPC13, TMEM102, TRAPPC5, TRAPPC3, RAD54B, TRAPPC11, HSPA1B

Link: http://www.ncbi.nlm.nih.gov/gene/79090
